MAOB
Homo sapiens, miEAA, NPInter mature

microRNAs (9):
- hsa-miR-1253
- hsa-miR-181c-3p
- hsa-miR-30b-3p
- hsa-miR-424-3p
- hsa-miR-499a-3p
- hsa-miR-549a-3p
- hsa-miR-562
- hsa-miR-580-3p
- hsa-miR-708-3p
